pyroptotic cell death
Danio rerio, Gene Ontology annotations

A inflammatory cell death process associated with the generation of pyrogenic mediators that result from the activation of gasdermins.

Identifier: GO:0141201
Parent terms: is a programmed cell death; is a pyroptotic inflammatory response
Aspect: biological process
Evidence codes: IBA biological aspect of ancestor

Genes annotated directly (2):
- gsdmea (gasdermin Ea): involved in, IBA
- ninj1 (ninjurin 1): involved in, IBA
